Gene group: H4 histones (H4)
Species: Homo sapiens
Database: HGNC gene groups
Description: Histone H4 is one of the five main histone proteins involved in the structure of chromatin in eukaryotic cells. Featuring a main globular domain and a long N-terminal tail, H4 is involved with the structure of the nucleosome of the 'beads on a string' organization. Histone proteins are highly post-translationally modified. Covalently bonded modifications include acetylation and methylation of the N-terminal tails. These modifications may alter expression of genes located on DNA associated with its parent histone octamer. Histone H4 is an important protein in the structure and function of chromatin, where its sequence variants and variable modification states are thought to play a role in the dynamic and long term regulation of genes. References: PMID:36180920.
Identifier: HGNC group 1939
Parent terms: subgroup of Histones

Members (16):
H4C5, H4C1, H4C7, H4C3, H4C16, H4C9, H4C14, H4C2, H4C15, H4C11, H4C10P, H4C4, H4C8, H4C13, H4C12, H4C6
